# ciliary membrane

Organism: Mus musculus
Source: miEAA, miRPathDB GO Cellular component mature

microRNAs (12):
mmu-miR-1191b-3p mmu-miR-1224-5p mmu-miR-130a-3p mmu-miR-130b-3p mmu-miR-208a-3p mmu-miR-208b-3p mmu-miR-301a-3p mmu-miR-3079-5p mmu-miR-34b-3p mmu-miR-466f-5p mmu-miR-499-5p mmu-miR-7650-3p
